Organism: Saccharomyces cerevisiae S288C
Source: Saccharomyces Genome Database phenotype annotations

Genes whose perturbation gives this phenotype (114):
- ARO7 (chorismate mutase ARO7): null, homozygous diploid, systematic mutation set PMID:23733464
- ARV1 (sterol homeostasis protein ARV1): null, systematic mutation set PMID:23209439
- BCK1 (mitogen-activated protein kinase kinase kinase BCK1): null, systematic mutation set PMID:23209439; null, homozygous diploid PMID:23733464; null, homozygous diploid, systematic mutation set PMID:23733464
- BFR1 (Bfr1p): null, systematic mutation set PMID:23209439
- BRP1 (Brp1p): null, systematic mutation set PMID:23209439
- BST1 (Bst1p): null, systematic mutation set PMID:23209439
- BUD14 (protein phosphatase regulator BUD14): null, homozygous diploid, systematic mutation set PMID:23733464
- CCC2 (Cu(2+)-transporting P-type ATPase CCC2): null, systematic mutation set PMID:23209439
- CDC50 (aminophospholipid translocase regulatory protein CDC50): null, systematic mutation set PMID:23209439
- CKB2 (casein kinase 2 regulatory subunit CKB2): null, systematic mutation set PMID:23209439
- CPP1 (cysteine-rich palmitoylated domain-containing protein CPP1): null, homozygous diploid, systematic mutation set PMID:23733464
- CSF1 (Csf1p): null, systematic mutation set PMID:23209439
- CSG2 (mannosylinositol phosphorylceramide synthase regulatory subunit): null, systematic mutation set PMID:23209439
- CTK1 (cyclin-dependent serine/threonine protein kinase CTK1): null, systematic mutation set PMID:23209439
- CTK3 (Ctk3p): null, systematic mutation set PMID:23209439
- CTR1 (high-affinity Cu transporter CTR1): null, systematic mutation set PMID:23209439
- CYS3 (cystathionine gamma-lyase CYS3): null, systematic mutation set PMID:23209439
- DFG16 (Dfg16p): null, systematic mutation set PMID:23209439
- DFG5 (putative mannan endo-1,6-alpha-mannosidase): null, systematic mutation set PMID:23209439
- DRS2 (aminophospholipid-translocating P4-type ATPase DRS2): null, systematic mutation set PMID:23209439
- ERG2 (C-8 sterol isomerase ERG2): null, systematic mutation set PMID:23209439
- ERG24 (delta(14)-sterol reductase): null, systematic mutation set PMID:23209439
- ERG3 (C-5 sterol desaturase): null, systematic mutation set PMID:23209439
- ERG6 (sterol 24-C-methyltransferase): null, systematic mutation set PMID:23209439
- FET3 (ferroxidase FET3): null, systematic mutation set PMID:23209439
- FMP49 (Fmp49p): null, homozygous diploid, systematic mutation set PMID:23733464
- FTR1 (high-affinity iron permease FTR1): null, systematic mutation set PMID:23209439
- GEF1 (Gef1p): null, systematic mutation set PMID:23209439
- GUP1 (O-acyltransferase): null, homozygous diploid, systematic mutation set PMID:23733464
- HUR1 (Hur1p): null, systematic mutation set PMID:23209439
- IMP21 (Imp21p): null, systematic mutation set PMID:23209439; null, homozygous diploid, systematic mutation set PMID:23733464
- INO2 (Ino2p): null, systematic mutation set PMID:23209439
- INO4 (Ino4p): null, systematic mutation set PMID:23209439
- KEX2 (kexin KEX2): null, systematic mutation set PMID:23209439
- KRE1 (Kre1p): null, systematic mutation set PMID:23209439
- KTA1 (K62 aerolysin-like protein KTA1): null, homozygous diploid, systematic mutation set PMID:23733464
- MON2 (Mon2p): null, systematic mutation set PMID:23209439
- MRP1 (mitochondrial 37S ribosomal protein mS43 MRP1): null, homozygous diploid, systematic mutation set PMID:23733464
- NHX1 (bifunctional K:H/Na:H antiporter NHX1): null, systematic mutation set PMID:23209439
- OPI3 (bifunctional phosphatidyl-N-methylethanolamine N-methyltransferase/phosphatidyl-N-dimethylethanolamine N-methyltransferase): null, systematic mutation set PMID:23209439
- PAH1 (phosphatidate phosphatase PAH1): null, systematic mutation set PMID:23209439
- PEP5 (tethering complex subunit PEP5): null, systematic mutation set PMID:23209439
- PER1 (Per1p): null, systematic mutation set PMID:23209439
- PEX13 (peroxin PEX13): null, systematic mutation set PMID:23209439
- PEX4 (E2 ubiquitin-protein ligase peroxin 4): null, systematic mutation set PMID:23209439
- PEX6 (AAA family ATPase peroxin 6): null, systematic mutation set PMID:23209439
- PHO85 (cyclin-dependent serine/threonine-protein kinase PHO85): null, systematic mutation set PMID:23209439
- PHO86 (Pho86p): null, systematic mutation set PMID:23209439; null, homozygous diploid, systematic mutation set PMID:23733464
- PKR1 (Pkr1p): null, systematic mutation set PMID:23209439
- PMR1 (Ca(2+)/Mn(2+)-transporting P-type ATPase PMR1): null, systematic mutation set PMID:23209439
- PRM1 (pheromone-regulated protein PRM1): null, homozygous diploid, systematic mutation set PMID:23733464
- PTC5 (type 2C protein phosphatase PTC5): null, homozygous diploid, systematic mutation set PMID:23733464
- RCY1 (Rcy1p): null, systematic mutation set PMID:23209439
- RPL20A (60S ribosomal protein eL20 RPL20A): null, systematic mutation set PMID:23209439
- SAC1 (phosphatidylinositol-3-phosphatase SAC1): null, systematic mutation set PMID:23209439
- SAT4 (serine/threonine protein kinase SAT4): null, homozygous diploid, systematic mutation set PMID:23733464
- SHP1 (protein phosphatase regulator SHP1): null, systematic mutation set PMID:23209439
- SHU2 (Shu2p): null, homozygous diploid, systematic mutation set PMID:23733464
- SLA2 (Sla2p): null, systematic mutation set PMID:23209439
- SLT2 (mitogen-activated serine/threonine-protein kinase SLT2): null, systematic mutation set PMID:23209439; null, homozygous diploid PMID:23733464; null, homozygous diploid, systematic mutation set PMID:23733464
- SNF12 (Snf12p): null, systematic mutation set PMID:23209439
- SNF5 (Snf5p): null, systematic mutation set PMID:23209439
- SNF6 (Snf6p): null, systematic mutation set PMID:23209439
- SNF7 (ESCRT-III subunit protein SNF7): null, systematic mutation set PMID:23209439
- SNF8 (ESCRT-II subunit protein SNF8): null, systematic mutation set PMID:23209439
- SPE1 (ornithine decarboxylase SPE1): null, systematic mutation set PMID:23209439
- SSZ1 (ribosome-associated complex protein SSZ1): null, systematic mutation set PMID:23209439
- STP22 (ubiquitin-binding ESCRT-I subunit protein STP22): null, systematic mutation set PMID:23209439
- SWI3 (Swi3p): null, systematic mutation set PMID:23209439
- THI2 (Thi2p): null, systematic mutation set PMID:23209439
- THI3 (branched-chain-2-oxoacid decarboxylase THI3): null, systematic mutation set PMID:23209439
- THI6 (bifunctional hydroxyethylthiazole kinase/thiamine-phosphate diphosphorylase): null, systematic mutation set PMID:23209439
- TIF3 (Tif3p): null, systematic mutation set PMID:23209439
- TLG2 (t-SNARE syntaxin TLG2): null, homozygous diploid, systematic mutation set PMID:23733464
- TRS65 (Trs65p): null, systematic mutation set PMID:23209439
- VMA1 (H(+)-transporting V1 sector ATPase subunit A): null, systematic mutation set PMID:23209439
- VMA11 (H(+)-transporting V0 sector ATPase subunit c'): null, systematic mutation set PMID:23209439
- VMA16 (H(+)-transporting V0 sector ATPase subunit c''): null, systematic mutation set PMID:23209439
- VMA2 (H(+)-transporting V1 sector ATPase subunit B): null, systematic mutation set PMID:23209439
- VMA21 (Vma21p): null, systematic mutation set PMID:23209439
- VMA22 (Vma22p): null, systematic mutation set PMID:23209439
- VMA3 (H(+)-transporting V0 sector ATPase subunit c): null, systematic mutation set PMID:23209439
- VMA4 (H(+)-transporting V1 sector ATPase subunit E): null, systematic mutation set PMID:23209439
- VMA5 (H(+)-transporting V1 sector ATPase subunit C): null, systematic mutation set PMID:23209439
- VMA6 (H(+)-transporting V0 sector ATPase subunit d): null, systematic mutation set PMID:23209439
- VMA7 (H(+)-transporting V1 sector ATPase subunit F): null, systematic mutation set PMID:23209439
- VMA8 (H(+)-transporting V1 sector ATPase subunit D): null, systematic mutation set PMID:23209439
- VPH2 (Vph2p): null, systematic mutation set PMID:23209439
- VPS1 (dynamin-like GTPase VPS1): null, systematic mutation set PMID:23209439
- VPS16 (tethering complex subunit VPS16): null, systematic mutation set PMID:23209439
- VPS20 (ESCRT-III subunit protein VPS20): null, systematic mutation set PMID:23209439
- VPS25 (ESCRT-II subunit protein VPS25): null, systematic mutation set PMID:23209439
- VPS33 (tethering complex ATP-binding subunit VPS33): null, systematic mutation set PMID:23209439
- VPS34 (phosphatidylinositol 3-kinase VPS34): null, systematic mutation set PMID:23209439
- VPS36 (ESCRT-II subunit protein VPS36): null, systematic mutation set PMID:23209439
- VPS41 (Vps41p): null, homozygous diploid, systematic mutation set PMID:23733464
- VPS52 (Vps52p): null, systematic mutation set PMID:23209439
- VPS53 (Vps53p): null, systematic mutation set PMID:23209439
- VPS54 (Vps54p): null, systematic mutation set PMID:23209439
- YBL071C (uncharacterized protein): null, systematic mutation set PMID:23209439
- YCL007C: null, systematic mutation set PMID:23209439
- YDR269C: null, systematic mutation set PMID:23209439
- YDR455C: null, systematic mutation set PMID:23209439
- YDR524C-B (uncharacterized protein): null, homozygous diploid, systematic mutation set PMID:23733464
- YDR524W-C (uncharacterized protein): null, homozygous diploid, systematic mutation set PMID:23733464
- YEL045C: null, homozygous diploid, systematic mutation set PMID:23733464
- YIR020W-A: null, homozygous diploid, systematic mutation set PMID:23733464
- YJL175W: null, systematic mutation set PMID:23209439
- YKL118W: null, systematic mutation set PMID:23209439
- YNL296W: null, systematic mutation set PMID:23209439
- YNR005C: null, homozygous diploid, systematic mutation set PMID:23733464
- YPR123C: null, systematic mutation set PMID:23209439
- YPS7 (putative aspartic endopeptidase): null, homozygous diploid, systematic mutation set PMID:23733464
- ZAP1 (Zap1p): null, systematic mutation set PMID:23209439

Phenotype: resistance to chemicals: decreased (chloroquine)
Parent terms: is a resistance to chemicals: decreased
